NLRP4 (Homo sapiens): relations recorded in curated interaction databases

NLRP4 interacts with CHUK (BioGRID/HPRD) [PMID 12093792]; DTX4 (BioGRID) [PMID 22388039]; HSP90AA1 (BioGRID) [PMID 17435760]; NLRC4 (BIND/HPRD) [PMID 15107016]; PYDC2 (IntAct) [PMID 17178784]; SH3BP1 (BioGRID) [PMID 26344197]; SUGT1 (IntAct/DIP/BioGRID) [PMID 17420470, 17435760]; TBK1 (BioGRID) [PMID 22388039, 26407194].